Organism: Danio rerio
Source: Alliance of Genome Resources disease annotations
Evidence codes: IEA electronic annotation

Associated genes (9):
- dkk1a (dickkopf WNT signaling pathway inhibitor 1a): implicated via orthology, IEA based on DKK1 (Hsa)
- polr3glb (RNA polymerase III subunit GL b): implicated via orthology, IEA based on POLR3GL (Hsa)
- gli3 (GLI family zinc finger 3): implicated via orthology, IEA based on GLI3 (Hsa)
- mmp9 (matrix metallopeptidase 9): implicated via orthology, IEA based on MMP9 (Hsa)
- dkk1b (dickkopf WNT signaling pathway inhibitor 1b): implicated via orthology, IEA based on DKK1 (Hsa)
- mmp13a.1 (matrix metallopeptidase 13a, tandem duplicate 1): implicated via orthology, IEA based on MMP13 (Hsa)
- msx1a (muscle segment homeobox 1a): implicated via orthology, IEA based on MSX1 (Hsa)
- polr3gla (RNA polymerase III subunit GL a): implicated via orthology, IEA based on POLR3GL (Hsa)
- mmp13b (matrix metallopeptidase 13b): implicated via orthology, IEA based on MMP13 (Hsa)

Further genes annotated to more specific terms (20):
- antxr1b (ANTXR cell adhesion molecule 1b)
- shha (sonic hedgehog signaling molecule a)
- edar (ectodysplasin A receptor)
- antxr1d (ANTXR cell adhesion molecule 1d)
- antxr1c (ANTXR cell adhesion molecule 1c)
- hmgn2 (high mobility group nucleosomal binding domain 2)
- nfkbiaa (nuclear factor of kappa light polypeptide gene enhancer in B-cells inhibitor, alpha a)
- lef1 (lymphoid enhancer binding factor 1)
- eda (ectodysplasin A)
- nfkbiab (nuclear factor of kappa light polypeptide gene enhancer in B-cells inhibitor, alpha b)
- pitx2 (paired-like homeodomain 2)
- ikbkg (inhibitor of nuclear factor kappa B kinase regulatory subunit gamma)
- shhb (sonic hedgehog signaling molecule b)
- polr3a (polymerase (RNA) III (DNA directed) polypeptide A)
- kdf1a (keratinocyte differentiation factor 1a)
- wnt10a (wingless-type MMTV integration site family, member 10a)
- kdf1b (keratinocyte differentiation factor 1b)
- edaradd (EDAR associated via death domain)
- antxr1a (ANTXR cell adhesion molecule 1a)
- traf6 (TNF receptor-associated factor 6)

Disease: anodontia
A tooth disease that is characterized by complete absence of permanent teeth.
Identifier: DOID:13714
Synonyms: complete absence of teeth; developmental absence of tooth; selective tooth agenesis with or without orofacial cleft; total anodontia of permanent and deciduous teeth
Parent terms: is a tooth agenesis
Child terms with annotated genes: hypomyelinating leukodystrophy 7 (1); Axenfeld-Rieger syndrome type 1 (2); solitary median maxillary central incisor (2); Schopf-Schulz-Passarge syndrome (1); GAPO syndrome (4); hypohidrotic ectodermal dysplasia (10); tooth and nail syndrome (1)
